# Autosomal Dominant Parkinsonism

Organism: Homo sapiens
Source: Harmonizome dataset DisGeNET Gene-Disease Associations
Set type: disease
Association: gene-disease associations curated from genetic association studies
Measurement: genetic association by data aggregation from genome-wide association and other genetic association studies

Genes (34):
- ALDH1A1 (aldehyde dehydrogenase 1 family member A1)
- ALDH1A2 (aldehyde dehydrogenase 1 family member A2)
- ATP13A2 (ATPase cation transporting 13A2)
- ATP1A3 (ATPase Na+/K+ transporting subunit alpha 3)
- ATXN2 (ataxin 2)
- DCTN1 (dynactin subunit 1)
- DDC (dopa decarboxylase)
- DRD2 (dopamine receptor D2)
- EIF4G1 (eukaryotic translation initiation factor 4 gamma 1)
- GBA1 (glucosylceramidase beta 1)
- GDNF (glial cell derived neurotrophic factor)
- GSR (glutathione-disulfide reductase)
- HTRA2 (HtrA serine peptidase 2)
- LRRK2 (leucine rich repeat kinase 2)
- LY6E (lymphocyte antigen 6 family member E)
- MAPT (microtubule associated protein tau)
- NGF (nerve growth factor)
- PARK7 (Parkinsonism associated deglycase)
- PARP1 (poly(ADP-ribose) polymerase 1)
- PDYN (prodynorphin)
- PINK1 (PTEN induced kinase 1)
- PNOC (prepronociceptin)
- POLG (DNA polymerase gamma, catalytic subunit)
- PRKCD (protein kinase C delta)
- PRKN (parkin RBR E3 ubiquitin protein ligase)
- PRKRA (protein activator of interferon induced protein kinase EIF2AK2)
- PRL (prolactin)
- SLC18A2 (solute carrier family 18 member A2)
- SLC30A10 (solute carrier family 30 member 10)
- SNCA (synuclein alpha)
- SNCB (synuclein beta)
- SNCG (synuclein gamma)
- TH (tyrosine hydroxylase)
- UCHL1 (ubiquitin C-terminal hydrolase L1)

Link: https://www.disgenet.org/browser/0/1/0/C0752098
